Structure: ciliated columnar oviduct epithelium
Species: Mus musculus
Database: Alliance of Genome Resources curated wild-type expression
Identifier: EMAPA:36865
Parent terms: part of epithelial layer of oviduct
Aspect: anatomical structure

Genes expressed here (4):
- Cfap206 (cilia and flagella associated protein 206): (TS28, RNA in situ) PMID:32376681
- Crocc (ciliary rootlet coiled-coil, rootletin): (TS28, immunohistochemistry) PMID:12427867
- Cfap161 (cilia and flagella associated protein 161): (TS28, RNA in situ) PMID:34172766
- Ric8a (RIC8 guanine nucleotide exchange factor A): (TS28, immunohistochemistry) PMID:26062014
